Gene list: Up in cancer, dataset: a0a9fd51c9970c23d0f410b8beaa538e
Species: Homo sapiens
Database: Enrichr library Enrichr Users Contributed Lists 2020
Set type: gene lists contributed by users
Resource: https://maayanlab.cloud/Enrichr

Genes (476):
TMPRSS11D, ADAM28, CDKN1A, SPRY4, GJB3, IFRD1, IL6, LTBR, ANXA8L1, THEM5, ITPRIPL1, DSC2, AWAT1, KRT6B, P2RY2, PRMT8, AP1S1, FDFT1, KRT6C, EGFR, WNT7B, LDHD, UFC1, BDNF, GYPA,
MYH2, SLCO4A1, CKAP4, STOM, PLAT, ESD, CDC34, BOD1, BEAN1, RANGRF, CHAC1, AMPD3, BTBD17, TTC22, PMVK, KLF5, CRABP2, PKM, SLC39A7, EREG, RBP2, RHOD, PINLYP, FABP6, P4HB,
SLC25A28, BCL3, KCMF1, NIPAL4, ESRP1, MAPK13, FST, SLC31A1, PSG4, BSPRY, BLCAP, CTSK, GADD45G, SRP9, CBLC, ACER3, SPRR2G, MARCO, CALML3, GYPE, SLC20A2, LDHA, PDZK1IP1, SBNO2, PMM1,
PADI1, SLC4A1, PERP, SHB, AVPI1, CXCL3, LRRC59, DENND3, SERPINB5, IER3, TGM1, FAM117B, UGT1A8, FJX1, LRG1, MVD, LAD1, HRAS, ADAMTS4, TRIM16, UGT1A9, SPP1, MAFF, ACKR5, GPR87,
IGHG3, CNIH1, HBEGF, ADH7, LRRC2, PVALB, FUT2, TMPRSS4, PGK1, SGK1, ACSBG1, LCN2, PRKAR2A, LIPG, SOCS3, ATP6V0A1, CHL1, CXCL5, TNFRSF12A, FBP2, SPHK1, HMGCR, SYT8, SLC39A14, F2R,
PLP2, CYP7B1, SPRR1A, SQLE, CCNYL2, NTSR2, FSTL3, ID1, RNF39, GCNT3, NRIP3, IL1R2, PON2, MPHOSPH6, PPBP, COMMD9, ANXA1, EIF2B3, SOX15, DUSP22, LRRC8E, TMEM54, PHLDA2, ATG9B, RHPN2,
OTOP3, KLK11, PSG3, TINAGL1, PSAT1, GSTA5, USH1G, CD109, LY6G6E, CLDN4, LSS, PRICKLE3, FAM107A, MEMO1, PSG6, TMEM40, BDKRB1, RAB11A, PRKG2, PLK3, BAG3, GJB5, CXCL2, KRT14, TRIM15,
CSF3, ANXA3, FKBP5, IGHG2, SDC1, ARHGAP40, HEBP2, ABHD17C, SMPDL3B, ERLEC1, PTGES, ABHD11, RHOJ, EVA1C, SDCBP2, ECM1, SEMA3A, RDH16, TRIM16L, ORM1, CTTN, SPINK5, MCHR1, TWF1, SPRR2A,
DUOXA1, GYPB, HDGF, DHCR24, S100A9, GSTA3, GMPR, ST14, TMEM79, HSD17B2, CXCL1, THBS1, PPP1R2B, LRRFIP2, ARG1, SEMA6B, CEACAM5, LY6G6C, CEACAM6, PRSS23, PTP4A1, MNMIP1, TMBIM4, PSCA, ASPH,
KRT23, OSM, CHMP4C, NAA50, FOSL2, ENGASE, GSR, RAB25, MFSD2A, TMEM252, ORM2, MMP8, SPRR2D, NUCB2, B3GNT3, COL17A1, PHLDA3, HSPB8, SLC35E4, IGHG1, EPN3, ASRGL1, TMEM213, KRT4, HIF3A,
SPRR2F, UBTD1, PLAUR, TMPRSS11A, OVOL1, PTGS1, LRP8, LMNA, ARID3A, EMILIN2, BCL2L15, MMP3, TGM5, RHPN2P1, SHROOM2, TNNI2, GOLT1B, KLHDC8A, ZMAT3, NIPAL2, CEBPD, MYRIP, GSTO1, ANO9, SERPINE1,
PLXNA2, SFN, FKBP11, MALL, CXCL6, BOD1L2, PSG8, PSG9, KLK13, TXNDC11, NEURL1B, POPDC3, BLOC1S2, FAM110C, PI15, MSR1, GGH, ADAM9, CEACAM7, STEAP1B, PIM3, TPI1, S100A14, SPRR2B, CHIT1,
HS3ST1, RIN1, SYT12, ARMCX4, CYSTM1, TUBA8, KRT6A, SPTLC2, SERINC2, PPP1R2P1, SMIM20, UCHL3, SRD5A1, NLRX1, LAMC2, ATP6V0A4, CCNYL3, AK1, STEAP1, MBOAT1, FSTL4, ANXA8, YBX3, ICAM1, OCIAD2,
JSRP1, CCR1, AEN, PTX3, CERS3, S100A8, BAX, FAM131C, SPINT1, TIMP1, IL33, FDPS, PGS1, XBP1, GDNF, FUT2BP, SH2D5, MAN2A1, NUS1, TACSTD2, CCL7, ERRFI1, SLC19A2, GSTA2, CCNYL1,
CWH43, PSG1, PPP1R2, NUDCD2, KLK10, CNFN, MPZL3, PRSS27, RFC5, GLOD5, PGF, GRHL1, SMYD2, SPRR2E, PACSIN3, SRXN1, UGT1A10, TREX2, BARX2, FNDC3B, SACK1C, GDA, FETUB, TMEM37, DMRTA2,
SLC25A48, S100A6, LOX, TMEM38A, PDPN, NFIL3, MSANTD3, LDLR, VSIG4, GSTA1, RBM3, EIF4EBP1, RYK, TMEM41A, MFAP3L, NFE2, SLPI, MYD88, GET4, TREM1, TSPAN4, F7, TEX15, PSRC1, DHRS9,
HSD17B7, MAL, RRP12, NSDHL, CKS1B, MSLN, ST3GAL1, PTHLH, CTSH, MAP3K6, CPD, MGMT, AKNAD1, FKBP14, SEMA7A, TRPV4, KRT15, DTNBP1, FOSL1, TMIGD1, RHOU, SPNS2, FOS, TMEM125, HMGCS1,
TCF24, IGHG4, PSAPL1, UGT1A7, MANF, TMC7, ETV4, OSMR, TARM1, LGALS3, WFS1, LGMN, MIR22HG, GCNT2, PSG7, RHBDF2, CH25H, AREG, PPL, GPIHBP1, PRSS22, KRT7, IGF2BP1, DEPDC7, S100A16,
POLR2F, ANKRD22, NME1, PHGR1, CEACAM1, LUZP1, LITAF, IVL, EI24, ENTPD3, GJB4, PITX1, CSTA, ASNS, WIPF3, SERPINB11, GPX2, CPPED1, SERPINB2, DEFB1, IL20RA, RIOK3, SLC35B1, CLCN5, GUCA2A,
KCTD9
